Relations of Homo sapiens LRRC37BP1 in curated interaction databases, through Pathway Commons

LRRC37BP1 interacts with HNRNPL (BioGRID) [PMID 28611215].